Relations of Homo sapiens MCHR1 in curated interaction databases, through Pathway Commons

MCHR1 interacts with HUNK (IntAct) [PMID 35914814]; PMCH (HPRD) [PMID 11478907]; ZMYND19 (HPRD) [PMID 12208518].